# metabolic dysfunction-associated steatotic liver disease

Organism: Drosophila melanogaster
Source: Alliance of Genome Resources disease annotations
Evidence codes: IEA electronic annotation

A steatotic liver disease characterized by at least one of five specified cardiometabolic risk factors and no other discernible cause with normal to no alcohol use. The five cardiometabolic risk factors are: (1) higher than normal body mass index or waist circumference; (2) higher than normal serum glucose or glycated hemoglobin level, or type 2 diabetes; (3) higher than normal blood pressure or hypertensive treatment; (4) higher than normal plasma triglycerides or lipid lowering treatment; and (5) lower than normal plasma high-density lipoprotein cholesterol.

Associated genes (113):
- Ahcy (Adenosylhomocysteinase): implicated via orthology, IEA based on ahcy (Dre)
- cnc (cap-n-collar): implicated via orthology, IEA based on Nfe2l2 (Rno)
- CG5162 (uncharacterized protein): implicated via orthology, IEA based on Lpl (Rno)
- blw (bellwether): implicated via orthology, IEA based on Atp5f1a (Rno)
- hop (hopscotch): implicated via orthology, IEA based on Jak2 (Rno)
- Marf (Mitochondrial assembly regulatory factor): marker via orthology, IEA based on Mfn2 (Rno)
- phtm (phantom): marker via orthology, IEA based on Cyp2e1 (Rno)
- CG1640 (uncharacterized protein): marker via orthology, IEA based on GPT (Hsa), GPT2 (Hsa); IEA based on GPT (Hsa)
- Sirt4 (Sirtuin 4): marker via orthology, IEA based on Sirt4 (Rno)
- srl (spargel): implicated via orthology, IEA based on Ppargc1a (Rno); IEA based on PPARGC1A (Hsa)
- Octbeta3R (Octopamine beta3 receptor): implicated via orthology, IEA based on ADRB3 (Hsa)
- ACC (Acetyl-CoA carboxylase): marker via orthology, IEA based on Acaca (Rno), Acacb (Rno)
- Stat92E (Signal-transducer and activator of transcription protein at 92E): implicated via orthology, IEA based on Stat3 (Rno)
- CG15531 (uncharacterized protein): marker via orthology, IEA based on Scd (Rno)
- Cyp304a1 (Cytochrome P450 304a1): marker via orthology, IEA based on Cyp2e1 (Rno)
- Mondo (mondo): marker via orthology, IEA based on Mlxipl (Rno)
- CG8630 (uncharacterized protein): marker via orthology, IEA based on Scd (Rno)
- Tollo (tollo): marker via orthology, IEA based on Tlr4 (Rno)
- PyK (Pyruvate kinase): marker via orthology, IEA based on Pklr (Rno)
- dob (doppelganger von brummer): implicated via orthology, IEA based on PNPLA3 (Hsa), Pnpla3 (Mmu); IEA based on PNPLA3 (Hsa)
- CG1946 (uncharacterized protein): implicated via orthology, IEA based on DGAT2 (Hsa) | marker via orthology, IEA based on Dgat2 (Rno)
- Ubc6 (Ubiquitin conjugating enzyme 6): implicated, CEA (P{GD13294}unspecified) PMID:37057345; CEA (P{GD13294}unspecified) PMID:35245436
- CG8665 (uncharacterized protein): implicated via orthology, IEA based on Aldh1l2 (Mmu)
- Cyp303a1 (Cytochrome P450 303a1): marker via orthology, IEA based on Cyp2e1 (Rno)
- Octbeta1R (Octopamine beta1 receptor): implicated via orthology, IEA based on ADRB3 (Hsa)
- Act5C (Actin 5C): implicated via orthology, IEA based on Actb (Rno)
- Mdr49 (Multi drug resistance 49): marker via orthology, IEA based on Abcb1b (Rno)
- Desat2 (Desaturase 2): marker via orthology, IEA based on Scd (Rno)
- CG18641 (uncharacterized protein): implicated via orthology, IEA based on Lpl (Rno)
- CAH3 (Carbonic anhydrase 3): marker via orthology, IEA based on Ca3 (Rno)
- fzo (fuzzy onions): marker via orthology, IEA based on Mfn2 (Rno)
- Hr96 (Hormone receptor-like in 96): marker via orthology, IEA based on VDR (Hsa)
- CG9743 (uncharacterized protein): marker via orthology, IEA based on Scd (Rno)
- Mdr50 (Multi drug resistance 50): marker via orthology, IEA based on Abcb1b (Rno)
- MRP (Multidrug-Resistance like Protein 1): marker via orthology, IEA based on Abcc3 (Rno) | implicated via orthology, IEA based on ABCC2 (Hsa)
- Mtp (Microsomal triacylglycerol transfer protein): implicated via orthology, IEA based on MTTP (Hsa)
- Ubr1 (Ubr1 ubiquitin ligase): implicated, CEA (Ubr1<CD-KI>) PMID:35245436; CEA (P{UAS-Ubr1.CD.FLAG}unspecified) PMID:35245436; CEA (Ubr1<KO>) PMID:35245436; 2 more
- ste24b (ste24b prenyl protease type I): implicated via orthology, IEA based on STE24 (Sce)
- Zw (Zwischenferment): marker via orthology, IEA based on G6pd (Rno)
- Akt (Akt kinase): marker via orthology, IEA based on Akt1 (Rno) | implicated via orthology, IEA based on AKT1 (Hsa)
- CG1492 (uncharacterized protein): marker via orthology, IEA based on GGT1 (Hsa)
- 5-HT2B (5-hydroxytryptamine (serotonin) receptor 2B): marker via orthology, IEA based on HTR2A (Hsa), HTR2B (Hsa)
- Mtpalpha (Mitochondrial trifunctional protein alpha subunit): marker via orthology, IEA based on Hadha (Rno)
- Acadvl (Acyl-CoA dehydrogenase very long chain): marker via orthology, IEA based on Acadvl (Rno)
- CG7458 (uncharacterized protein): marker via orthology, IEA based on Slc22a4 (Rno), Slc22a5 (Rno)
- CG7560 (uncharacterized protein): implicated via orthology, IEA based on MTHFR (Hsa)
- CG9747 (uncharacterized protein): marker via orthology, IEA based on Scd (Rno)
- Fad2 (Fad2): marker via orthology, IEA based on Scd (Rno)
- Mcad (Medium-chain acyl-CoA dehydrogenase): marker via orthology, IEA based on Acadm (Rno)
- Ide (Insulin degrading metalloproteinase): marker via orthology, IEA based on Ide (Rno)
- Sirt2 (Sirtuin 2): implicated via orthology, IEA based on Sirt2 (Rno)
- Act88F (Actin 88F): implicated via orthology, IEA based on Actb (Rno)
- CG1941 (uncharacterized protein): marker via orthology, IEA based on Dgat2 (Rno)
- CG4829 (uncharacterized protein): marker via orthology, IEA based on GGT1 (Hsa)
- CG7573 (uncharacterized protein): implicated via orthology, IEA based on STE24 (Sce)
- SLC22A (SLC22A family member): marker via orthology, IEA based on Slc22a4 (Rno), Slc22a5 (Rno)
- Rpn8 (Regulatory particle non-ATPase 8): implicated, CEA (P{GD10960}unspecified) PMID:35245436
- ste24c (ste24c prenyl protease type I): implicated via orthology, IEA based on STE24 (Sce)
- AdipoR (Adiponectin receptor): implicated via orthology, IEA based on ADIPOR2 (Hsa) | marker via orthology, IEA based on ADIPOR2 (Hsa); IEA based on Adipor2 (Rno)
- Tehao (tehao): marker via orthology, IEA based on Tlr4 (Rno); IEA based on Tlr2 (Rno)
- CG10226 (uncharacterized protein): marker via orthology, IEA based on Abcb1b (Rno)
- Atg6 (Autophagy-related 6): marker via orthology, IEA based on Becn1 (Rno)
- CG5665 (uncharacterized protein): implicated via orthology, IEA based on Lpl (Rno)
- CG6126 (uncharacterized protein): marker via orthology, IEA based on Slc22a4 (Rno), Slc22a5 (Rno)
- CG10163 (uncharacterized protein): implicated via orthology, IEA based on Lpl (Rno)
- Act79B (Actin 79B): implicated via orthology, IEA based on Actb (Rno)
- CG17636 (uncharacterized protein): marker via orthology, IEA based on GGT1 (Hsa)
- Desat1 (Desaturase 1): marker via orthology, IEA based on Scd (Rno)
- mino (minotaur): marker via orthology, IEA based on Gpam (Rno)
- Cyp305a1 (Cytochrome P450 305a1): marker via orthology, IEA based on Cyp2e1 (Rno)
- CG4630 (uncharacterized protein): marker via orthology, IEA based on Slc22a4 (Rno), Slc22a5 (Rno)
- FASN1 (Fatty acid synthase 1): marker via orthology, IEA based on Fasn (Rno)
- CG13282 (uncharacterized protein): implicated via orthology, IEA based on Lpl (Rno)
- Irp-1A (Iron regulatory protein 1A): implicated via orthology, IEA based on Aco1 (Rno)
- E(z) (Enhancer of zeste): marker via orthology, IEA based on Ezh2 (Rno)
- CG7639 (uncharacterized protein): implicated via orthology, IEA based on SAMM50 (Hsa)
- ste24a (prenyl protease type I): implicated via orthology, IEA based on STE24 (Sce)
- InR (Insulin-like receptor): marker via orthology, IEA based on Igf1r (Rno); IEA based on Insr (Rno) | implicated via orthology, IEA based on Insr (Rno)
- Act87E (Actin 87E): implicated via orthology, IEA based on Actb (Rno)
- CAH1 (Carbonic anhydrase 1): marker via orthology, IEA based on Ca3 (Rno)
- Dgat2 (Diacylglycerol O-acyltransferase 2): marker via orthology, IEA based on Dgat2 (Rno)
- CG7140 (uncharacterized protein): marker via orthology, IEA based on G6pd (Rno)
- Mdr65 (Multi drug resistance 65): marker via orthology, IEA based on Abcb1b (Rno)
- FASN2 (Fatty acid synthase 2): marker via orthology, IEA based on Fasn (Rno)
- Fatp2 (Fatty acid transport protein 2): implicated, CEA (P{TRiP.HMC02440}unspecified) PMID:38467419; CEA (P{TRiP.HMC03958}unspecified) PMID:38467419
- MSBP (membrane steroid binding protein): implicated via orthology, IEA based on Pgrmc1 (Mmu)
- Sod2 (Superoxide dismutase 2 (Mn)): implicated via orthology, IEA based on SOD2 (Hsa)
- 5-HT2A (5-hydroxytryptamine (serotonin) receptor 2A): marker via orthology, IEA based on HTR2B (Hsa)
- Atg7 (Autophagy-related 7): marker via orthology, IEA based on Atg7 (Rno)
- Act42A (Actin 42A): implicated via orthology, IEA based on Actb (Rno)
- Toll-9 (Toll-9): marker via orthology, IEA based on Tlr2 (Rno)
- Hmgcr (HMG Coenzyme A reductase): marker via orthology, IEA based on Hmgcr (Rno)
- chico (chico): marker via orthology, IEA based on Irs1 (Rno), Irs2 (Rno)
- Sirt6 (Sirtuin 6): marker via orthology, IEA based on Sirt6 (Rno)
- CG18258 (uncharacterized protein): implicated via orthology, IEA based on Lpl (Rno)
- Aldh (Aldehyde dehydrogenase): implicated via orthology, IEA based on ALDH2 (Hsa)
- Orct (Organic cation transporter): marker via orthology, IEA based on Slc22a4 (Rno), Slc22a5 (Rno)
- Xbp1 (X box binding protein-1): marker via orthology, IEA based on Xbp1 (Rno)
- bmm (brummer): implicated via orthology, IEA based on PNPLA3 (Hsa); IEA based on PNPLA3 (Hsa), Pnpla3 (Mmu)
- foxo (forkhead box, sub-group O): implicated via orthology, IEA based on Foxo1 (Rno)
- CG31121 (uncharacterized protein): marker via orthology, IEA based on Abcg8 (Rno)
- bsk (basket): marker via orthology, IEA based on Mapk8 (Rno)
- Act57B (Actin 57B): implicated via orthology, IEA based on Actb (Rno)
- CG11069 (uncharacterized protein): marker via orthology, IEA based on Abcg5 (Rno)
- SREBP (Sterol regulatory element binding protein): implicated via orthology, IEA based on SREBF1 (Hsa) | marker via orthology, IEA based on Srebf1 (Rno)
- CG6431 (uncharacterized protein): implicated via orthology, IEA based on Lpl (Rno)
- Tl (Toll): marker via orthology, IEA based on Tlr2 (Rno); IEA based on Tlr4 (Rno)
- Spn28Dc (Serpin 28Dc): marker via orthology, IEA based on SERPINE1 (Hsa)
- Sirt1 (Sirtuin 1): marker via orthology, IEA based on Sirt1 (Rno); IEA based on SIRT1 (Hsa)
- FASN3 (Fatty acid synthase 3): marker via orthology, IEA based on Fasn (Rno)
- Irp-1B (Iron regulatory protein 1B): implicated via orthology, IEA based on Aco1 (Rno)
- Lsd-2 (Lipid storage droplet-2): implicated, CEA (P{TRiP.HMS00629}unspecified) PMID:35245436
- Octbeta2R (Octopamine beta2 receptor): implicated via orthology, IEA based on ADRB3 (Hsa)

Further genes annotated to more specific terms (38):
- Diap2 (Death-associated inhibitor of apoptosis 2)
- Cyp12d1-p (Cytochrome P450 12d1 proximal)
- Cht10 (Chitinase 10)
- Pink1 (PTEN-induced putative kinase 1)
- Pvr (PDGF- and VEGF-receptor related)
- Pepck1 (Phosphoenolpyruvate carboxykinase 1)
- Spn85F (Serpin 85F)
- cact (cactus)
- Cyp12c1 (Cytochrome P450 12c1)
- Cyp49a1 (Cytochrome P450 49a1)
- Cyp12e1 (Cytochrome P450 12e1)
- Idgf1 (Imaginal disc growth factor 1)
- Atg5 (Autophagy-related 5)
- Atg1 (Autophagy-related 1)
- Cht4 (Chitinase 4)
- whd (withered)
- Cyp12d1-d (Cytochrome P450 12d1 distal)
- Cyp12a5 (Cytochrome P450 12a5)
- Cyp12a4 (Cytochrome P450 12a4)
- Sk1 (Sphingosine kinase 1)
- Cht11 (Chitinase 11)
- Sod3 (Superoxide dismutase 3)
- Timp (Tissue inhibitor of metalloproteases)
- CG43366 (uncharacterized protein)
- park (parkin)
- BNIP3 (BNIP3)
- Diap1 (Death-associated inhibitor of apoptosis 1)
- Cyp301a1 (Cytochrome P450 301a1)
- Cyp12b2 (Cytochrome P450 12b2)
- Klp54D (Kinesin-like protein at 54D)
- Nos (Nitric oxide synthase)
- Atg12 (Autophagy-related 12)
- Pepck2 (Phosphoenolpyruvate carboxykinase 2)
- Octalpha2R (alpha2-adrenergic-like octopamine receptor)
- Sod1 (Superoxide dismutase 1)
- Hsc70-3 (Heat shock protein 70 cognate 3)
- Cht8 (Chitinase 8)
- Med (Medea)

Identifier: DOID:0080208
Synonyms: MAFLD; MASLD; metabolic-associated fatty liver disease; metabolic dysfunction-associated fatty liver disease; metabolic dysfunction-related steatotic liver disease; NAFL
Parent terms: is a steatotic liver disease
Child terms with annotated genes: metabolic dysfunction-associated steatohepatitis (57)
